Organism: Mus musculus
Source: MSigDB 2026.2.Mm, Mammalian Phenotype Ontology

Members (6):
Chst11 Hoxa11 Plagl1 Smad3 Sox11 Zbtb16

Set: MP_ABNORMAL_TALUS_MORPHOLOGY
any structural anomaly of the bone that articulates with the tibia and fibula
Exact source: MP:0005109
